positive regulation of axon extension (GO:0045773)
Caenorhabditis elegans, WormEnrichr library Coexpression Predicted GO Biological Process 2018

Set type: genes predicted for the term from their co-expression with genes already linked to it

Genes (197):
klc-2, lin-14, pde-6, ptp-3, trp-2, unc-36, slo-1, F54D1.6, sad-1, aat-5, camt-1, egl-19, nep-2, abts-3, zoo-1, par-1, hda-4, acy-3, pat-2, ckr-2, mig-10, unc-43, lrch-1, zag-1, ida-1,
ceh-18, exc-7, unc-16, mrp-1, syx-2, ikb-1, lin-59, ZC190.4, gpb-1, egl-15, cccp-1, bar-1, vab-19, kin-2, stn-1, nhl-1, lad-2, dys-1, unc-41, shn-1, unc-13, unc-64, saeg-1, frm-3, rpm-1,
twk-8, kcc-2, unc-33, svh-5, eps-8, egl-10, mef-2, qui-1, hif-1, dyn-1, gap-1, dep-1, soc-2, rbf-1, sup-12, pdfr-1, unc-31, ist-1, lin-17, apa-2, unc-73, cca-1, pat-12, unc-53, zfp-1,
unc-49, cdka-1, unc-68, gar-3, mig-6, jnk-1, spc-1, egl-30, sup-37, egl-8, unc-2, bug-1, ace-2, slo-2, rrc-1, olrn-1, dlk-1, mlk-1, kin-1, egl-13, tag-343, nhr-3, unc-77, tpa-1, pde-4,
hlh-30, pry-1, acy-1, clip-1, tax-6, unc-83, exc-5, hlb-1, gid-2, B0198.3, dre-1, alg-1, vab-10, jph-1, unc-70, F10E7.9, tub-2, dop-5, daf-5, unc-7, jac-1, ccb-1, ldb-1, tom-1, egl-2,
dyc-1, kin-29, vhp-1, unc-103, deb-1, uig-1, atgp-1, F43B10.1, trk-1, apl-1, egl-44, syg-2, tln-1, ptl-1, mgl-2, rbc-1, plx-2, rei-2, syd-1, unc-9, zfh-2, unc-51, F21D12.3, cdk-14, sem-4,
che-3, jmjd-3.1, kin-36, daf-3, let-756, unc-10, cst-2, nlg-1, gpa-7, bicd-1, toca-1, gpcp-1, unc-82, C24A8.6, feh-1, cpna-5, sma-9, lin-18, kpc-1, ncr-1, lgc-39, dgk-1, tmc-1, asd-2, unc-18,
unc-104, unc-79, aex-3, cfi-1, lin-2, gcy-22, plc-1, unc-80, ttx-1, gbb-1, syg-1, che-12, magi-1, pde-1, myrf-2, unc-44, marc-5, ajm-1, unc-14, blmp-1, madd-2, rig-6
